Gene list: Feather
Species: Homo sapiens
Database: Enrichr library Jensen TISSUES
Set type: genes or proteins expressed in a tissue or cell type
Resource: http://tissues.jensenlab.org/

Genes (18):
ERRFI1, RALGAPA1, SLC50A1, G6PC1, RMND5A, TAT, PCK2, CHD1, PCK1, SAR1A, GGA2, TMEM132D, CORT, RGN, FBF1, GSTA2, KERA, RPTOR
